Organism: Homo sapiens
Source: miEAA, GO Annotations indirect mature

microRNAs (233):
hsa-let-7f-5p, hsa-let-7g-3p, hsa-miR-1-3p, hsa-miR-106a-5p, hsa-miR-106b-5p, hsa-miR-1199-5p, hsa-miR-1228-3p, hsa-miR-1236-3p, hsa-miR-124-3p, hsa-miR-1249-5p, hsa-miR-125a-5p, hsa-miR-1262, hsa-miR-1265, hsa-miR-1271-5p, hsa-miR-1273h-5p, hsa-miR-1277-5p, hsa-miR-128-3p, hsa-miR-1306-5p, hsa-miR-130b-5p, hsa-miR-1321, hsa-miR-135b-3p, hsa-miR-146a-5p, hsa-miR-148b-3p, hsa-miR-149-3p, hsa-miR-155-5p,
hsa-miR-17-5p, hsa-miR-181a-5p, hsa-miR-181b-5p, hsa-miR-181c-5p, hsa-miR-181d-5p, hsa-miR-182-5p, hsa-miR-186-3p, hsa-miR-190a-3p, hsa-miR-192-5p, hsa-miR-195-5p, hsa-miR-204-5p, hsa-miR-206, hsa-miR-20a-5p, hsa-miR-20b-5p, hsa-miR-21-5p, hsa-miR-211-5p, hsa-miR-214-3p, hsa-miR-215-5p, hsa-miR-223-3p, hsa-miR-2277-3p, hsa-miR-2278, hsa-miR-23a-3p, hsa-miR-24-3p, hsa-miR-25-3p, hsa-miR-2681-3p,
hsa-miR-26b-5p, hsa-miR-27b-3p, hsa-miR-302a-3p, hsa-miR-302b-3p, hsa-miR-302c-3p, hsa-miR-302d-3p, hsa-miR-302e, hsa-miR-30b-3p, hsa-miR-30c-1-3p, hsa-miR-30c-2-3p, hsa-miR-3122, hsa-miR-3126-5p, hsa-miR-3150b-3p, hsa-miR-3175, hsa-miR-3202, hsa-miR-335-5p, hsa-miR-34a-5p, hsa-miR-34c-5p, hsa-miR-3667-5p, hsa-miR-3688-3p, hsa-miR-3689a-3p, hsa-miR-3689b-3p, hsa-miR-3689c, hsa-miR-372-3p, hsa-miR-373-3p,
hsa-miR-383-3p, hsa-miR-3913-5p, hsa-miR-3929, hsa-miR-3976, hsa-miR-4269, hsa-miR-4270, hsa-miR-4284, hsa-miR-4287, hsa-miR-4292, hsa-miR-4308, hsa-miR-4434, hsa-miR-4438, hsa-miR-4441, hsa-miR-4469, hsa-miR-4478, hsa-miR-449a, hsa-miR-449b-5p, hsa-miR-450a-1-3p, hsa-miR-4514, hsa-miR-4516, hsa-miR-4533, hsa-miR-454-5p, hsa-miR-4640-5p, hsa-miR-4659a-3p, hsa-miR-4659b-3p,
hsa-miR-4663, hsa-miR-4685-3p, hsa-miR-4685-5p, hsa-miR-4692, hsa-miR-4701-3p, hsa-miR-4711-3p, hsa-miR-4716-3p, hsa-miR-4722-5p, hsa-miR-4723-5p, hsa-miR-4726-5p, hsa-miR-4728-5p, hsa-miR-4731-5p, hsa-miR-4735-5p, hsa-miR-4739, hsa-miR-4742-5p, hsa-miR-4753-3p, hsa-miR-4756-5p, hsa-miR-4764-5p, hsa-miR-4768-3p, hsa-miR-4768-5p, hsa-miR-4775, hsa-miR-4778-3p, hsa-miR-4784, hsa-miR-4793-3p, hsa-miR-4797-5p,
hsa-miR-4798-3p, hsa-miR-485-5p, hsa-miR-490-5p, hsa-miR-495-3p, hsa-miR-5010-3p, hsa-miR-5011-5p, hsa-miR-508-5p, hsa-miR-5089-5p, hsa-miR-5093, hsa-miR-512-3p, hsa-miR-518a-5p, hsa-miR-5190, hsa-miR-519d-3p, hsa-miR-520a-3p, hsa-miR-520b-3p, hsa-miR-520c-3p, hsa-miR-520d-3p, hsa-miR-520e-3p, hsa-miR-520g-3p, hsa-miR-520h, hsa-miR-526b-3p, hsa-miR-542-3p, hsa-miR-548ao-3p, hsa-miR-548au-3p, hsa-miR-5589-5p,
hsa-miR-5698, hsa-miR-5703, hsa-miR-590-3p, hsa-miR-592, hsa-miR-593-3p, hsa-miR-605-5p, hsa-miR-6077, hsa-miR-6079, hsa-miR-6165, hsa-miR-619-5p, hsa-miR-625-5p, hsa-miR-627-3p, hsa-miR-6504-3p, hsa-miR-6506-5p, hsa-miR-6508-3p, hsa-miR-6512-3p, hsa-miR-6513-5p, hsa-miR-6515-3p, hsa-miR-665, hsa-miR-6715b-5p, hsa-miR-6720-5p, hsa-miR-6731-5p, hsa-miR-6736-5p, hsa-miR-6742-3p, hsa-miR-6751-3p,
hsa-miR-6754-5p, hsa-miR-6758-5p, hsa-miR-6760-5p, hsa-miR-6770-5p, hsa-miR-6776-5p, hsa-miR-6779-5p, hsa-miR-6780a-5p, hsa-miR-6785-5p, hsa-miR-6788-5p, hsa-miR-6791-5p, hsa-miR-6794-5p, hsa-miR-6795-5p, hsa-miR-6797-5p, hsa-miR-6798-5p, hsa-miR-6799-5p, hsa-miR-6800-3p, hsa-miR-6807-5p, hsa-miR-6817-3p, hsa-miR-6818-3p, hsa-miR-6825-5p, hsa-miR-6832-3p, hsa-miR-6833-3p, hsa-miR-6837-5p, hsa-miR-6849-3p, hsa-miR-6853-5p,
hsa-miR-6854-5p, hsa-miR-6856-5p, hsa-miR-6867-3p, hsa-miR-6870-5p, hsa-miR-6873-3p, hsa-miR-6875-3p, hsa-miR-6875-5p, hsa-miR-6883-5p, hsa-miR-6884-5p, hsa-miR-6887-5p, hsa-miR-6895-3p, hsa-miR-7106-5p, hsa-miR-7110-3p, hsa-miR-7111-5p, hsa-miR-7113-3p, hsa-miR-7113-5p, hsa-miR-7151-3p, hsa-miR-7152-3p, hsa-miR-7152-5p, hsa-miR-766-3p, hsa-miR-766-5p, hsa-miR-7703, hsa-miR-7845-5p, hsa-miR-7850-5p, hsa-miR-7977,
hsa-miR-8085, hsa-miR-887-5p, hsa-miR-9-5p, hsa-miR-92a-3p, hsa-miR-93-5p, hsa-miR-942-5p, hsa-miR-96-5p, hsa-miR-98-5p

microRNA set: CCR chemokine receptor binding (GO:0048020)
